# very long-chain fatty acid biosynthetic process

Organism: Schizosaccharomyces pombe
Source: Gene Ontology annotations
Aspect: biological process
Evidence codes: IBA biological aspect of ancestor; ISO sequence orthology

The chemical reactions and pathways resulting in the formation of a very long-chain fatty acid. A very long-chain fatty acid has an aliphatic tail containing more than 22 carbons.

Genes annotated directly (1):
- acb1 (acyl-coenzyme A binding protein): involved in, ISO

Genes annotated directly: involved in, IBA (4):
elo1, elo2, phs1, tsc13

Identifier: GO:0042761
Synonyms: very-long-chain fatty acid anabolism; very-long-chain fatty acid biosynthesis; very-long-chain fatty acid biosynthetic process; very-long-chain fatty acid formation; very-long-chain fatty acid synthesis
Parent terms: is a very long-chain fatty acid metabolic process; is a fatty acid biosynthetic process
